SUCLA2-AS1
Homo sapiens, Enrichr library lncHUB lncRNA Co-Expression

Set type: genes whose expression correlates most with the named gene across public RNA-seq samples
Resource: https://amp.pharm.mssm.edu/lnchub/

Genes (100):
NOC4L, TMEM223, PPP1R35, ELOB, CIMIP2A, DPM3, TMA7, ALKBH7, TRAPPC5, C19orf53, POLR2I, ROMO1, CATSPERH, NUDT15, PGLS, CHCHD5, PAM16, HIGD2A, COPE, SAC3D1, ATP5MK, RPUSD2, RPS28, EMC6, RPL28,
TRIR, UQCC3, RPL35, BANF1, METTL26, NHP2, CTU1, PTRH1, C19orf73, MRPL23, NDUFA13, LENG1, ZNF414, NDUFA11, RPP21, ANKRD13C-DT, PTRHD1, RPS15, AURKAIP1, UFSP1, SLX9, RPL18A, NDUFS8, NR2C2AP, TMEM160,
TRIM39-RPP21, MCAT, BCL7C, NAA38, PUSL1, PGP, MRPL57, FDX2, NUDT14, MRPL52, NDUFAF8, RPUSD1, RPL29, MAP2K2, RFXANK, ZNHIT2, POLR2J, MRPL38, BOLA2-SMG1P6, NDUFA7, P2RY11, GADD45GIP1, COX5B, SNRPA, SLIRP,
RPL27A, SSNA1, DNLZ, ENDOG, CCDC124, NUTF2, EXOSC4, C1orf50, SCAND1, CCDC51, MRPL53, NOP16, NDUFB7, NCBP2AS2, BBLN, ATP5MJ, PET100, ETV2, SURF2, ZNF593, ATP5F1D, SWSAP1, ZFPL1, FAM174C, NDUFA3
